# MP_ABNORMAL_TERTIARY_OVARIAN_FOLLICLE_MORPHOLOGY

Organism: Mus musculus
Source: MSigDB 2026.2.Mm, Mammalian Phenotype Ontology

any structural anomaly in the ovarian follicle in which the primary oocyte attains its full size and is surrounded by an extracellular glycoprotein layer (zona pellucida) that separates it from a peripheral layer of follicular cells permeated by one or more fluid-filled antra; the primary oocyte occupies the cumulus oophorus while the theca of the follicle develops into internal and external layers

Members (54):
Gnrhr Npc1 Sh2b1 Hsf2bp Grem2 Ubb Scaper Cdkn1b Tiparp Prop1 Cpeb3 Eef2k Csf1 Nsmf Fst Wdr11 Ptpn6 Redic1 Smad3 Gas2 Lhb Nfe2l2 Polr3h Agpat1 Cyp19a1
Vrk1 Sry E330023G01Rik Ahr Fhl2 Zp2 Sgpl1 Prkaa1 Abhd2 Zp3 Taf4b Esr1 Tgfbr3l Fmr1 Kit Irs2 Amh Uchl1 Ggt1 Hmmr Tbpl2 Aqp4 Bnc1 Gmnc Gclm
Gpr149 Asah1 Tm9sf5 Esr2

Exact source: MP:0009363
